Organism: Rattus norvegicus
Source: Alliance of Genome Resources disease annotations
Evidence codes: IEA electronic annotation

Associated genes (1):
- Tnfrsf11a (TNF receptor superfamily member 11A): implicated via orthology, IEA based on TNFRSF11A (Hsa)

Disease: Paget disease of bone 2
A Paget's disease of bone that has material basis in heterozygous mutation in the TNFRSF11A gene, which encodes RANK, on chromosome 18q21.
Identifier: DOID:0081365
Synonyms: Paget's disease of bone 2; PDB2
Parent terms: is a autosomal dominant disease; is a Paget disease of bone
